flutamide
Homo sapiens, DSigDB

Evidence: ChEMBL activity

Targets (5):
- CYP1A2 (cytochrome P450 family 1 subfamily A member 2): AC50 316.23 nM
- EHMT2 (euchromatic histone lysine methyltransferase 2): Potency 2511.9 nM
- CYP2C9 (cytochrome P450 family 2 subfamily C member 9)
- CYP3A4 (cytochrome P450 family 3 subfamily A member 4)
- CYP2C19 (cytochrome P450 family 2 subfamily C member 19)
